Disease: atrial fibrillation
Species: Saccharomyces cerevisiae S288C
Database: Alliance of Genome Resources disease annotations
Description: A heart conduction disease that is characterized by uncoordinated electrical activity in the heart's upper chambers (the atria), which causes the heartbeat to become fast and irregular and has symptoms palpitations, weakness, fatigue, lightheadedness, dizziness, confusion, shortness of breath and chest pain.
Identifier: DOID:0060224
Synonyms: A-fib; AFib; atrial fibrillations; auricular fibrillation; auricular fibrillations; persistent atrial fibrillation
Parent terms: is a heart conduction disease; is a Cardiac Arrhythmias
Child terms with annotated genes: familial atrial fibrillation (8)
Evidence codes: IEA electronic annotation

Associated genes (4):
- GAT1 (Gat1p): implicated via orthology, IEA based on GATA5 (Hsa)
- GZF3 (Gzf3p): implicated via orthology, IEA based on GATA5 (Hsa)
- PEP4 (proteinase A): marker via orthology, IEA based on REN (Hsa)
- SOD1 (superoxide dismutase SOD1): marker via orthology, IEA based on SOD1 (Hsa)

Further genes annotated to more specific terms (6):
- VMR1 (putative ATP-binding cassette multidrug transporter VMR1)
- YBT1 (bile acid-transporting ATPase YBT1)
- CCH1 (calcium channel protein CCH1)
- NUP170 (Nup170p)
- NUP157 (Nup157p)
- MLC1 (Mlc1p)
